GO term: acidic amino acid transport
Species: Mus musculus
Database: Gene Ontology annotations
Description: The directed movement of acidic amino acids, amino acids with a pH below 7, into, out of or within a cell, or between cells, by means of some agent such as a transporter or pore.
Identifier: GO:0015800
Parent terms: is a amino acid transport
Child terms with annotated genes: glutamate secretion (16); aspartate transmembrane transport (22); L-glutamate import (35); gamma-aminobutyric acid import (6)
Aspect: biological process
Evidence codes: IEA electronic annotation

Genes annotated directly (1):
- Slc38a2 (solute carrier family 38, member 2): involved in, IEA

Further genes annotated to more specific terms (62):
Slc25a18, Ntsr1, Slc17a7, Gja1, Lrrc8b, Pianp, Abcc8, Slc6a1, Slc17a6, Gfap, Slc25a12, Slc38a6, Kcnk2, Gnat2, Slc1a4, Slc17a8, Kcnj10, Slc3a1, Slc1a7, Kcnj8, Slc32a1, Gipc1, Slc1a3, Trpv1, Arl6ip5,
Slc1a6, Best1, Lrrc8d, Cln8, Ttyh1, Lrrc8a, Psen1, Slc1a5, Slc6a13, Grm1, Slc7a14, Nf1, Ucp2, Slc1a1, Pak1, Lrrc8e, Ntrk2, Lrrc8c, Grm2, Vps54, Epm2a, Myo6, Apba1, Slc13a3, Bdnf,
Slc6a6, Grik1, Slc25a13, Ttyh2, Kcnk1, Prkcd, Slc25a22, Slc1a2, Slc7a11, Slc7a13, Nherf1, Ttyh3
